Gene set: Serotonin receptors
Species: Homo sapiens
Database: Harmonizome dataset Reactome Pathways 2014
Link: http://www.reactome.org/PathwayBrowser/#/R-HSA-390666
Set type: pathway

Genes (12):
HTR1A, HTR1B, HTR1D, HTR1E, HTR1F, HTR2A, HTR2B, HTR2C, HTR4, HTR5A, HTR6, HTR7
